CymR iModulon
Staphylococcus aureus USA300, iModulonDB, dataset staph_precise165

Regulator: CymR
Function: AA/Nucleotide Metabolism
Category: regulatory
Overlap with the known regulon: precision 70%, recall 74%
Method: independent component analysis of an RNA expression compendium
Expression variance explained: 0.68%

Member genes:
- srpF (USA300HOU_RS00905): hypothetical protein
- tauB (USA300HOU_RS00910): sulfonate ABC transporter ATP-binding protein [Inorganic ion transport and metabolism]
- USA300HOU_RS00915: hypothetical protein [Inorganic ion transport and metabolism]
- ssuC (USA300HOU_RS00920): sulfonate ABC transporter permease [Inorganic ion transport and metabolism]
- USA300HOU_RS00925: butyryl-CoA dehydrogenase
- USA300HOU_RS00930: hypothetical protein [Function unknown]
- oppf3 (USA300HOU_RS01050): ABC transporter ATP-binding protein [Function unknown]
- dppB (USA300HOU_RS01055): membrane protein [Inorganic ion transport and metabolism]
- dppC (USA300HOU_RS01060): peptide ABC transporter permease [Inorganic ion transport and metabolism]
- USA300HOU_RS02030: L-cystine transporter tcyP [Function unknown]
- cysK (USA300HOU_RS02315): cysteine synthase [Amino acid transport and metabolism]
- metB (USA300HOU_RS02320): cystathionine gamma-synthase [Amino acid transport and metabolism]
- metn1 (USA300HOU_RS02325): methionine import ATP-binding protein MetN 1 [Inorganic ion transport and metabolism]
- USA300HOU_RS02330: ABC transporter permease [Inorganic ion transport and metabolism]
- cysK (USA300HOU_RS02630): cysteine synthase [Amino acid transport and metabolism]
- yeeD (USA300HOU_RS11005): oxidoreductase [Post-translational modification, protein turnover, and chaperones]
- yeeE (USA300HOU_RS11010): hypothetical protein [Function unknown]
- tcyC (USA300HOU_RS13040): arginine ABC transporter ATP-binding protein [Amino acid transport and metabolism]
- tcyB (USA300HOU_RS13045): amino acid ABC transporter permease [Amino acid transport and metabolism]
- tcyA (USA300HOU_RS13050): amino acid ABC transporter substrate-binding protein [Amino acid transport and metabolism]
